Set: 769P
Species: Homo sapiens
Database: Harmonizome dataset CCLE Cell Line Gene CNV Profiles
Set type: cell line
Association: gene-cell line associations by copy number variation of gene across cell lines
Measurement: copy number variation by microarray

High copy number (18):
KCNIP1 FAM193A UBE2U DAPK2 SLC44A1 SCN9A ARHGAP10 NAV2 AGAP6 OCLN SPOCK1 CACNG4 TMEM163 ATP8B1 SP140L ADGRF5 ERBB3 SPTBN1

Low copy number (573):
MDGA2, DPP8, CD160, RNF115, GPHRA, DSCAML1, OSGEPL1, PDZK1, LOC645166, CIAO2A, SNX1, AKAP8, ERC2, FBLN5, OLFML1, AKAP8L, EHD4, NEDD1, HIF1A, RPS16P5, ELOVL5, MIR5685, IFT22, SHANK2, LOC388692,
ARHGEF7, TMPRSS4, LRR1, RPS29, RPL36AL, DNAAF2, MGAT2, LINC01599, VCPKMT, NEMF, ARF6, KLHDC2, RNF216, POLE2, KLHDC1, LINC01588, SMIM35, TMX1, LINC00640, L2HGDH, FERMT2, SOS2, DMAC2L, CDKL1, ABHD12B,
PTGDR, PTGER2, TXNDC16, GNPNAT1, EAPP, CFL2, FRMD6-AS1, TMEM253, FAM181B, BMP4, MIR5580, MAP4K5, RTRAF, LINC00641, CCDC90B, PYGL, IGBP1P1, DDIAS, SNORA70E, TRIM9, SPTSSA, NID2, ERO1A, OR5AU1, MBIP,
PTCSC3, PPP2R3C, RAB2B, SNORD8, RPGRIP1, TOX4, METTL3, SUPT16H, SNORD9, PSMA6, OR10G3, SALL2, INSM2, MIR548Y, ZNF219, ARHGEF40, RNASE8, RNASE7, SLC39A2, TPPP2, NDRG2, CNIH1, GMFB, CGRRF1, CDKN3,
NFKBIA, ATL1, PRCP, PCF11, RAB30-DT, RAB30, ANKRD42, SNX6, GNG2, ACOT6, PNMA1, DNAL1, ACOT4, PROX2, FCF1, AREL1, YLPM1, DLST, RPS6KL1, ZNF410, OR4K14, ENTPD5, PTGR2, FOS, PGF,
LINC01220, TMED10, NEK9, JDP2, MIR4709, NPC2, ISCA2, OR4K15, NUMB, MIR4300, NKX2-1, NKX2-8, SFTA3, PSEN1, EIF2B2, ZC2HC1C, MLH3, ACYP1, ADAM20, BRMS1L, RIOX1, SEC23A, GEMIN2, HNRNPC, DDHD1,
RNASE6, RNASE1, EDDM3B, METTL17, PNN, LINC00520, TBPL2, SOCS4, WDHD1, MAPK1IP1L, FBXO34, DLGAP5, OSGEP, PIP4P1, APEX1, KLHL33, OR4K17, OR11H4, OR4N5, CCNB1IP1, RPPH1, TTC5, SNORD126, RNASE10, PNP,
OR11H6, OR11G2, RNASE12, TEP1, SAV1, OR4K13, LGALS3, RNASE2, ALDH6A1, BBOF1, EDDM3A, PSMC6, STYX, ADAM20P1, FAM177A1, GBP3, GPATCH2L, MIR4505, ARHGAP5-AS1, COMMD10, PAX9, DCAF4, KIAA0586, DACT1, TIMM9,
TOMM20L, PSMA3, MED6, LOC145474, SLC25A21-AS1, L3HYPDH, GPR135, DHRS7, PRORP, RALGAPA1, TRAPPC6B, OR6S1, ACOT2, SGPP1, WDR89, MAP3K9, MIA2, IRF2BPL, KTN1-AS1, KTN1, CIPC, LOC100288846, RBM25, RPL13AP3, MIR4308,
RNASE9, GPR33, RNASE11, SYNDIG1L, VRTN, NIN, ABCD4, VSX2, ERH, SLC39A9, EED, HIKESHI, PLEKHD1, CCDC81, G2E3, EXD2, SRSF5, SLC10A1, SUSD6, LOC100289511, ADAM21, CCDC177, RNASE3, TGFB3, COQ6,
FAM161B, RPL10L, CLEC14A, SSTR1, GPR137C, SEL1L, ZFYVE1, SIX1, PIGH, ARG2, RDH11, VTI1B, ARID4A, ACTR10, SNORD56B, SIX6, C14orf39, CCDC175, JKAMP, FRMD6-AS2, CHD8, OR10G2, OR4E2, ATG14, SAMD4A,
AP5M1, CCDC198, NAA30, GCH1, MIR624, LOC100506071, PLEK2, EIF2S1, DTD2, FSCB, SNORD127, ERG28, SLIRP-OT1, SLIRP, ALKBH1, SPTLC2, SNW1, MIR4503, STRN3, ADAM21P1, COX16, SYNJ2BP, PCNX4, IFT43, LRRC74A,
VASH1, BAZ1A, EGLN3, MIR548AL, SIX4, TRMT5, PSMA3-AS1, CDC50B, TTC9, NOXRED1, MIR1260A, NGB, PCNX1, TEX21P, RNASE2CP, FLVCR2, PARP2, TMEM260, PRSS23, PPM1A, PPP2R5E, ZDHHC22, MIR5586, ANG, RNASE4,
LINC00648, CCDC89, RNASE13, FBXO33, EXOC5, ATP6V1D, COCH, GRM5-AS1, PICALM, SCFD1, SRP54, PAPLN, AP4S1, HEATR5A, HIF1A-AS2, HECTD1, OTX2, SYNJ2BP-COX16, LINC01551, FOXG1, ESRRB, ANGEL1, FZD4, OR7E2P, ARHGAP5,
SLC38A6, RDH12, CTSC, GSTZ1, SAMD15, TMED8, POMT2, VIPAS39, AHSA1, GPX2, CHURC1, RAB15, FNTB, MIR4706, CHURC1-FNTB, LOC100506321, AKAP5, ZBTB25, NAALAD2, CHORDC1, HSPA2, ZBTB1, PPP1R36, DIO2, MTHFD1,
LOC642846, SERTAD4BP, PELI2, ARMH4, ISM2, BCAT1, RHOJ, TMEM126B, TMEM126A, CREBZF, OR4L1, FOLH1B, FOXA1, MAX, ZFP36L1, FKBP3, DCAF5, DORIP1, LOC100506368, MNAT1, PRKD1, LINC03033, KLHL28, MIR4708, FUT8-AS1,
MIR4490, BATF, TRIM64, MIR4307, ZFYVE26, GPHB5, FAM76B, PTPN21, CEP57, SYTL2, GALNT16, SLC8A3, MYLK4, LTBP2, TMEM135, PRPF39, PRMT5, RBM23, HAUS4, MIR4707, C14orf93, AJUBA, FRMD6, RAB38, TRIM77,
CCDC196, SPATA7, PLEKHG3, STON2, SNORA79, SYT16, MIS18BP1, SNAPC1, SLC7A7, IZUMO1R, MED17, VSTM5, HEPHL1, SLC36A4, ZC3H14, PIWIL4, JRKL, MIR1260B, CCDC82, ESR2, MTNR1B, LINC01148, SPTB, FANCM, PSMB11,
CDH24, PSMB5, CEBPE, FLRT2, SLC7A8, MMP14, MRPL52, TMEM229B, GARIN2, REM2, DAD1, OXA1L, SIPA1L1, SYNE2, TTC8, GTF2A1, TDP1, KDM4D, CWC15, KDM4E, SRSF8, SNORA1, SNORA8, SNORD6, SNORD5,
MIR1304, SNORA18, SNORA32, TAF1D, SCARNA9, SNORA25, SNORA40, BCL2L2-PABPN1, PPP1R3E, BCL2L2, HOMEZ, PABPN1, MYH7, MIR208A, MIR208B, SLC22A17, PANX1, CMTM5, EFS, MYH6, IL25, ANKRD49, MRE11, GPR83, NGDN,
C11orf97, NEGR1-IT1, HISLA, TOGARAM1, MIPOL1, SMOC1, ACIN1, RTN1, PALS1, DHRS4L1, TRIM49C, CALM1, LINC00645, TSHR, DHRS4-AS1, LINC00639, PSMC1, CEP295, BKGD, OTX2-AS1, GPR65, HIPK1, NOVA1, CTSG, GZMH,
GZMB, CMA1, CBLN3, CPNE6, NRL, PLEKHH1, LRP10, TMEM63C, RIPK3, UBTFL1, UQCRHL, TYR, GPR68, NRDE2, AMOTL1, AP1G2, ZFHX2, THTPA, JPH4, DHRS2, JRKL-AS1, MTMR2, NFATC4, FAT3, TIMP4,
DPF3, DEUP1, PPIAL4E, C14orf119, ABHD4, SDR39U1, KHNYN, FOXN3-AS2, SLC35F4, CARMIL3, TC2N, CATSPERB, CIDEB, ADCY4, LTB4R, LTB4R2, FUT4, LINC00642, EML5, NYNRIN, CCDC83, TAF4, SESN3
